Gene list: vacuole organization (GO:0007033)
Species: Saccharomyces cerevisiae
Database: YeastEnrichr library GO Biological Process 2018
Set type: genes annotated to a Gene Ontology biological process

Genes (31):
ACT1 ATG16 CLA4 CLN3 ENV11 ENV9 GVP36 MYO2 NEO1 PEP12 PEP7 SFK1 STE20 TPM1 TPM2 TRX1 TRX2 VAC17 VAC8 VAM6 VMA3 VPS15 VPS16 VPS21 VPS3
VPS33 VPS41 VPS45 VPS9 YHC3 YPT7
